Organism: Homo sapiens
Source: Enrichr library Rummagene signatures
Set type: gene sets mined from supplementary tables of open-access papers
Resource: https://rummagene.com/

Labelled down (11):
ACLY ADH5 AP2A1 B2M COPA EHD1 EZR MYBPH PSMA5 PSMD3 RACK1

Set: PMC7641822-12964 2020 669 MOESM10 ESM.xlsx-Unique In FibX-12 Elements Included Exclusively In TenX-FibX DOWN
Study: PMC7641822
